h3 histone acetyltransferase complex
Homo sapiens, Harmonizome dataset COMPARTMENTS Text-mining Protein Localization Evidence Scores

A multisubunit complex that catalyzes the acetylation of histone H3. (Gene Ontology, GO_0070775)

Set type: cellular component
Association: protein-cellular component associations from automated text-mining of biomedical literature
Measurement: association by text-mining

Genes (16):
- BRPF3 (bromodomain and PHD finger containing 3)
- BRD1 (bromodomain containing 1)
- ING4 (inhibitor of growth family member 4)
- KAT7 (lysine acetyltransferase 7)
- H3-7 (H3.7 histone (putative))
- H3-3A (H3.3 histone A)
- H3-3B (H3.3 histone B)
- KAT2A (lysine acetyltransferase 2A)
- ING1 (inhibitor of growth family member 1)
- BRPF1 (bromodomain and PHD finger containing 1)
- MEAF6 (MYST/Esa1 associated factor 6)
- ING5 (inhibitor of growth family member 5)
- KAT6A (lysine acetyltransferase 6A)
- KAT2B (lysine acetyltransferase 2B)
- KAT5 (lysine acetyltransferase 5)
- NCOA2 (nuclear receptor coactivator 2)
